Cell type: Sustentacular cell, Olfactory neuroepithelium
Species: Homo sapiens
Database: CellMarker 2.0
Cell Ontology: CL:0000703
Papers: Single cell analysis of olfactory neurogenesis and differentiation in adult humans. Nature neuroscience 2020 (PMID 32066986)
Tissue: Olfactory neuroepithelium
Condition: normal

Marker genes (5):
- CYP2A13 (cytochrome P450 family 2 subfamily A member 13): experiment (PMID 32066986)
- SOX2 (SRY-box transcription factor 2): experiment (PMID 32066986)
- CYP2J2 (cytochrome P450 family 2 subfamily J member 2): experiment (PMID 32066986)
- ERMN (ermin): experiment (PMID 32066986)
- GPX6 (glutathione peroxidase 6): experiment (PMID 32066986)
